Organism: Homo sapiens
Source: Harmonizome dataset GO Biological Process Annotations 2023
Set type: biological process
Association: gene-biological process associations from curated gene annotations
Measurement: association by literature curation

Genes (7):
- MFAP5 (microfibril associated protein 5)
- LYL1 (LYL1 basic helix-loop-helix family member)
- TGFBR3 (transforming growth factor beta receptor 3)
- TEK (TEK receptor tyrosine kinase)
- HIPK1 (homeodomain interacting protein kinase 1)
- CDK5RAP3 (CDK5 regulatory subunit associated protein 3)
- ZFP36L2 (ZFP36 like 2 zinc finger CCCH-type)

Set: definitive hemopoiesis
A second wave of blood cell production that, in vertebrates, generates long-term hemopoietic stem cells that continously provide erythroid, myeloid and lymphoid lineages throughout adulthood. (Gene Ontology, GO_0060216)
Link: http://amigo.geneontology.org/amigo/term/GO_0060216
